# PD174457

Organism: Homo sapiens
Source: Probes & Drugs

Targets (4):
- MMP13 (matrix metallopeptidase 13): biochemical pActivity 6.17
- MMP12 (matrix metallopeptidase 12): biochemical pActivity 7.78
- MMP8 (matrix metallopeptidase 8): biochemical pActivity 6.39
- MMP10 (matrix metallopeptidase 10): biochemical pActivity 6.06
